Ductal epithelial cell, Pancreatic islet
Mus musculus, CellMarker 2.0

Papers: Purification of pancreatic endocrine subsets reveals increased iron metabolism in beta cells. Molecular metabolism 2020 (PMID 32763423)
Tissue: Pancreatic islet
Condition: normal

Marker genes (2):
- Itga6 (integrin alpha 6): experiment (PMID 32763423)
- Prom1 (prominin 1): reported as CD133; experiment (PMID 32763423)
